Relations of Homo sapiens TRIAP1 in MSigDB transcription factor motif sets, through Pathway Commons

TRIAP1 has its expression controlled by LEF1; POU3F2; ZEB1.